Disease: immunodeficiency 100
Species: Mus musculus
Database: Alliance of Genome Resources disease annotations
Description: A primary immunodeficiency disease that is characterized by onset of respiratory insufficiency due to pulmonary alveolar proteinosis in the first months of life and that has material basis in heterozygous mutation in the OAS1 gene on chromosome 12q24.
Identifier: DOID:0061070
Synonyms: IMD100; immunodeficiency 100 with pulmonary alveolar proteinosis and hypogammaglobulinemia; PAPHG; PULMONARY ALVEOLAR PROTEINOSIS WITH HYPOGAMMAGLOBULINEMIA
Parent terms: is a autosomal dominant disease; is a respiratory failure; is a agammaglobulinemia; is a Leukocytosis; is a Splenomegaly
Evidence codes: IEA electronic annotation

Associated genes (8):
- Oas1a (2'-5' oligoadenylate synthetase 1A): implicated via orthology, IEA based on OAS1 (Hsa)
- Oas1b (2'-5' oligoadenylate synthetase 1B): implicated via orthology, IEA based on OAS1 (Hsa)
- Oas1c (2'-5' oligoadenylate synthetase 1C): implicated via orthology, IEA based on OAS1 (Hsa)
- Oas1d (2'-5' oligoadenylate synthetase 1D): implicated via orthology, IEA based on OAS1 (Hsa)
- Oas1e (2'-5' oligoadenylate synthetase 1E): implicated via orthology, IEA based on OAS1 (Hsa)
- Oas1f (2'-5' oligoadenylate synthetase 1F): implicated via orthology, IEA based on OAS1 (Hsa)
- Oas1g (2'-5' oligoadenylate synthetase 1G): implicated via orthology, IEA based on OAS1 (Hsa)
- Oas1h (2'-5' oligoadenylate synthetase 1H): implicated via orthology, IEA based on OAS1 (Hsa)
